# PMC9538974-JCB 202111137 TableS3.xlsx-AD16 EX527 Down Genes GO BP-Unnamed 56

Organism: Homo sapiens
Source: Enrichr library Rummagene signatures
Set type: gene sets mined from supplementary tables of open-access papers
Resource: https://rummagene.com/

Labelled down (19):
- DKK1 (dickkopf Wnt signaling pathway inhibitor 1)
- PIK3R3 (phosphoinositide-3-kinase regulatory subunit 3)
- IGFBP5 (insulin like growth factor binding protein 5)
- ACVR1C (activin A receptor type 1C)
- PKDCC (protein kinase domain containing, cytoplasmic)
- IGFBP7 (insulin like growth factor binding protein 7)
- CAV2 (caveolin 2)
- AEBP1 (AE binding protein 1)
- FERMT1 (FERM domain containing kindlin 1)
- PDE3A (phosphodiesterase 3A)
- PDGFD (platelet derived growth factor D)
- TRIB1 (tribbles pseudokinase 1)
- SDC1 (syndecan 1)
- ECHDC2 (enoyl-CoA hydratase domain containing 2)
- PSMA3 (proteasome 20S subunit alpha 3)
- RDH14 (retinol dehydrogenase 14)
- FZD4 (frizzled class receptor 4)
- AREG (amphiregulin)
- APOD (apolipoprotein D)

Study: PMC9538974
